Organism: Homo sapiens
Source: Rat Genome Database disease ontology annotations
Evidence codes: IAGP association of genotype and phenotype

Genes annotated directly (2):
- NOTCH1 (notch receptor 1): IAGP from ClinVar PMID:18593716
- DOCK6 (dedicator of cytokinesis 6): IAGP from ClinVar; IAGP from OMIM; IAGP from ClinVar PMID:16199547; 3 more

Disease: Adams-Oliver syndrome 2
An Adams-Oliver syndrome that is characterized by aplasia cutis congenita and terminal transverse limb defects, in association with variable involvement of the brain, eyes, and cardiovascular systems and that has material basis in homozygous or compound heterozygous mutation in the DOCK6 gene on chromosome 19p13.2.
Identifier: DOID:0061345
Synonyms: AOS2; DOCK6-related condition
Parent terms: is a autosomal recessive disease; is a Adams-Oliver syndrome
